# melanocyte-stimulating hormone receptor activity

Organism: Homo sapiens
Source: Gene Ontology annotations
Aspect: molecular function
Evidence codes: IBA biological aspect of ancestor; IDA direct assay; IEA electronic annotation; IPI physical interaction; ISS sequence or structural similarity

Combining with melanocyte-stimulating hormone to initiate a change in cell activity.

Genes annotated directly (4):
- MC5R (melanocortin 5 receptor): enables, IDA PMID:19428994; IDA (part of adenylate cyclase-activating G protein-coupled receptor signaling pathway; occurs in plasma membrane; has input GNAS) PMID:37524700; ISS; IEA
- MC3R (melanocortin 3 receptor): enables, IPI with POMC PMID:19743876; IDA (part of adenylate cyclase-activating G protein-coupled receptor signaling pathway; occurs in plasma membrane; has input GNAS; directly positively regulates G protein activity) PMID:8463333; IBA; IEA
- MC1R (melanocortin 1 receptor): enables, IPI with POMC PMID:19743876; IDA (part of adenylate cyclase-activating G protein-coupled receptor signaling pathway; has input GNAS; directly positively regulates G protein activity) PMID:8463333; IEA; IBA
- MC4R (melanocortin 4 receptor): enables, IDA PMID:14764818; IPI with POMC PMID:19743876; IDA (part of adenylate cyclase-activating G protein-coupled receptor signaling pathway; has input GNAS) PMID:33858992; IBA; 1 more

Identifier: GO:0004980
Synonyms: melanocyte stimulating hormone receptor activity; melanophore-stimulating hormone receptor activity
Parent terms: is a melanocortin receptor activity
